Ochotona alpina: curated Gene Ontology annotations
Source: UniProt-GOA
Evidence codes: ISS sequence or structural similarity

mitochondrial inner membrane (cellular component, GO:0005743)
- MT-CYB (Cytochrome b): located in, ISS
